Organism: Sus scrofa
Source: Gene Ontology annotations
Aspect: biological process
Evidence codes: IBA biological aspect of ancestor; IEA electronic annotation

Genes annotated directly (4):
- ADAM17 (ADAM metallopeptidase domain 17): involved in, IEA
- BACE1 (beta-secretase 1): involved in, IEA
- CSTL1 (cystatin like 1): involved in, IBA; IEA
- ADAM10 (ADAM metallopeptidase domain 10): involved in, IEA

Further genes annotated to more specific terms (20):
CTSV, P4HB, ATP6AP2, PCSK6, ANPEP, ECE1, FURIN, PCSK1, PCSK4, PCSK1N, ACE, PCSK2, ACE2, ECE2, SLC30A8, CORIN, SCG5, REN, ENPEP, LOC100515049

GO term: signaling receptor ligand precursor processing
The cleavage of a peptide bond in a precursor form of a signaling receptor ligand, resulting in the mature (active) form of the ligand.
Identifier: GO:0140448
Parent terms: is a protein processing
Child terms with annotated genes: peptide hormone processing (21); cytokine precursor processing (2)
